Casein kinase I gamma-1 (CSNK1G1)
Therapeutic Target Database, literature-reported target

Gene: CSNK1G1
Synonyms: Casein kinase I isoform gamma-1; CKI-gamma 1
EC number: EC 2.7.11.1
Function: Serine/threonine-protein kinase. Casein kinases are operationally defined by their preferential utilization of acidic proteins such as caseins as substrates. It can phosphorylate a large number of proteins. Participates in Wnt signaling. Regulates fast synaptic transmission mediated by glutamate (By similarity). Phosphorylates CLSPN.

Drugs by highest clinical status
Investigative: PMID19364658C33 (inhibitor)
